# HOXC8 human tf ARCHS4 coexpression

Organism: Homo sapiens
Source: Enrichr library ARCHS4 TFs Coexp
Set type: genes whose expression correlates most with the named gene across public RNA-seq samples
Resource: http://amp.pharm.mssm.edu/archs4

Genes (299):
AC009336.19, AC010980.2, AC240274.1, ADAMTS1, ADAMTS2, ADAMTSL1, ADARB1, AFAP1, AKT1, AKT1S1, AL589743.1, ALDH1L2, AMOTL2, ANKRD52, AP004290.1, APLP2, ARHGAP8, ATN1, ATP2A2, B4GALNT3, B4GALT2, BICDL2, CA12, CALD1, CALU,
CAPN15, CAPN2, CARM1, CAV1, CAVIN1, CBX1P3, CCDC80, CCDC9B, CCN1, CCND1, CD248, CDH11, CDK16, CEP164, CEP170B, CERCAM, CFL2, CHTF18, CKAP4, CLIC4, CLIP1, CLK2, CLMP, CLUH, COL12A1,
COL16A1, COL1A1, COL1A2, COL5A1, COL6A1, COL6A2, COPZ2, CORO6, CREB3L1, CRK, CRTAP, CTHRC1, CYB5R3, DAB2, DCAF6, DDR2, DMPK, DVL1, DVL3, EFEMP2, EGR3, EHD2, EIF4G1, EME2, EPHB3,
ESRP2, FAM180A, FBLN2, FBLN5, FBN1, FBRSL1, FBXL7, FGFRL1, FKBP10, FKBP9, FLNC, FN1, FOXC1, FOXD1, FRMD6, FSTL1, GAS6, GCN1, GPC1, GREM1, GRHL2, GYS1, HDAC7, HDLBP, HEG1,
HOMER1, HOXA10, HOXA4, HOXB3, HOXB5, HOXB6, HOXB8, HOXB9, HOXC10, HOXC11, HOXC13, HOXC4, HOXC5, HOXC9, HOXD3, HOXD4, HOXD8, HOXD9, HSPB2-C11orf52, HSPB6, HTRA1, IDUA, INPPL1, IP6K3, ISLR,
ITGA11, ITGB1, ITGB5, ITGBL1, JPH2, KANK2, KARS1, KDELR2, KDELR3, KIF1C, KIRREL1, KMT2B, LAMB2, LAMC1, LBX1, LGALS1, LIMA1, LOX, LOXL1, LOXL2, LRRC15, LSS, LTBP2, LZTS2, MAP2K4P1,
MAP4, MAPK12, MARCHF4, MARVELD1, MAST2, MBD6, MFAP5, MGRN1, MMP2, MRC2, MROH6, MRPL40, MRPL42P4, MRPS7, MTA1, MXRA5, MXRA7, MXRA8, MYBBP1A, MYH13, MYL1, MYO1C, MYOF, NCOR2, NDOR1,
NDST1, NEK7, NFE2L1, NFIC, NHERF2, NOMO1, NPIPB3, NR4A1, NT5E, NUAK1, NUCKS1P1, P4HB, PA2G4P3, PABPC4, PACSIN3, PALM2AKAP2, PARVA, PCOLCE, PHKA1, PIEZO1, PIP5K1A, PLCG1, PLOD1, PLXNA1, PLXNA3,
PLXNB2, PMPCB, POFUT2, POGLUT3, POPDC3, PPIC, PRKACA, PRR22, PRRG2, PRRX1, PRRX2, PTPN14, PTPN23, RAB11FIP3, RC3H1, RCC1L, RCN1, RCN3, RECK, RET, RHBDF1, RHBDL1, RP11-12J10.3, RP11-161H23.8, RP11-315D13.1,
RP11-5A19.5, RPL30P11, SAMD4B, SCARF2, SELENON, SERPINE2, SERPINH1, SETD7, SGCA, SGCD, SGSM2, SHC1, SHISA4, SIX1, SLC19A2, SLC1A5, SLC22A5, SLC26A1, SLC29A2, SLC7A1, SLIT3, SMAD3, SMTN, SP1, SPECC1L,
SPEG, SPRED2, SQLE, SRF, STARD13, STC2, STK25, STS, STUB1, SYDE1, SYMPK, SYNJ2, TAOK2, TBC1D9B, TBX15, TBX2, TEAD1, TEX261, TGFBI, TGM7, TIMP2, TMEM119, TMEM214, TNNI1, TNNT1,
TOB2, TONSL, TPM2, TPM4, TRAM2, TSHZ1, TUBB6, TWIST2, UBALD1, ULK1, USP35, USP43, VASN, VDAC1P4, VEGFC, VGLL2, WNT5B, XG, YAP1, YKT6, ZBTB42, ZCCHC24, ZNF598, ZNF703
